17671178-Table1
Homo sapiens, Harmonizome dataset GeneSigDB Published Gene Signatures

Study: PMID:17671178
Link: http://genesigdb.org/genesigdb/signaturedetail.jsp?signatureId=17671178-Table1
Set type: PubMedID
Association: gene-PubMedID associations by PubMedID of publication reporting gene signature
Measurement: association by data aggregation

Genes (21):
TBX19 NOMO2 IL1RN CDKN2A IFNAR1 MAP2K7 DSG3 KIF23 MMP3 ITGAV TNFRSF12A CDK4 ACAA1 EMP1 ANOS1 DAB2 HINT1 TAGLN2 BRWD1 CENPF MMP14
